Organism: Mus musculus
Source: miEAA, miRTarBase mature

microRNAs (4):
- mmu-miR-467h
- mmu-miR-467e-5p
- mmu-miR-467b-5p
- mmu-miR-540-3p

microRNA set: Tjp3
